Phosphodiesterase (PDE)
Therapeutic Target Database, clinical trial target

Synonyms: Human phosphodiesterase
Class: Phosphoric diester hydrolase
Function: Participates in processes of transmission and amplification of the visual signal. cGMP-PDEs are the effector molecules in G-protein-mediated phototransduction in vertebrate rods and cones.

Drugs by highest clinical status
Phase 3: M-518101 (inhibitor); NM-702 (inhibitor)
Discontinued in Phase 3: Piroximone (inhibitor)
Discontinued in Phase 2: AA-2379 (inhibitor); HN-10200 (inhibitor); TIBENELAST (inhibitor)
Discontinued in Phase 1: ALBIFYLLINE (inhibitor)
Terminated: Isomazole (inhibitor); BBB-022 (inhibitor); JTT-608 (inhibitor); Sch-45752 (inhibitor)
Investigative: DPN-205-734 (inhibitor)
